Organism: Macaca mulatta
Source: Gene Ontology annotations
Aspect: biological process
Evidence codes: IEA electronic annotation

Genes annotated directly: involved in, IEA (9):
- CHMP2A (charged multivesicular body protein 2A)
- CHMP4B (charged multivesicular body protein 4B)
- CHMP7 (charged multivesicular body protein 7)
- CLASP1 (cytoplasmic linker associated protein 1)
- CLASP2 (cytoplasmic linker associated protein 2)
- CTDP1 (CTD phosphatase subunit 1)
- EPS8 (EGFR pathway substrate 8, signaling adaptor)
- SPAST (spastin)
- UBE2S (ubiquitin conjugating enzyme E2 S)

GO term: exit from mitosis
The cell cycle transition where a cell leaves M phase and enters a new G1 phase. M phase is the part of the mitotic cell cycle during which mitosis and cytokinesis take place.
Identifier: GO:0010458
Synonyms: exit from mitotic division; mitotic exit
Parent terms: is a mitotic cell cycle phase transition; part of mitotic nuclear division
